# cord commissures fail to reach target

Organism: Caenorhabditis elegans
Source: WormBase phenotype annotations

Axon tracts fail to complete the connection between nerve cords. In C. elegans, these tracts grow circumferentially around the animal, completing the connection between the ventral and dorsal nerve cords.

Genes whose perturbation gives this phenotype (107):
- asd-2 (K Homology domain-containing protein;RNA-binding protein asd-2): (RNAi) WBPaper00028984
- B0041.5 (Solute carrier family 35 member F5): (RNAi) WBPaper00028984
- B0041.8 (Plus3 domain-containing protein): (RNAi) WBPaper00028984
- btb-4 (BTB domain-containing protein): (RNAi) WBPaper00028984
- C03E10.3 (G protein-coupled receptor): (RNAi) WBPaper00028984
- C09D4.1 (putative MFS-type transporter C09D4.1): (RNAi) WBPaper00028984
- C17F3.1 (Lipoprotein): (RNAi) WBPaper00028984
- C37A5.11 (Very-long-chain 3-oxoacyl-CoA synthase): (RNAi) WBPaper00028984
- C38C10.3 (uncharacterized protein): (RNAi) WBPaper00028984
- C48E7.7 (MS Related Protein): (RNAi) WBPaper00028984
- capg-1 (Condensin complex subunit capg-1): (RNAi) WBPaper00028984
- ced-1 (Cell death abnormality protein 1): (RNAi) WBPaper00028984
- ceh-13 (Homeobox protein ceh-13): (RNAi) WBPaper00028984
- ceh-99 (Homeobox domain-containing protein): (RNAi) WBPaper00028984
- cepr-104.1 (CEntrosomal Protein Related): (RNAi) WBPaper00028984
- chtb-1 (Chitin binding domain (ChtBD2) containing chtb-1): (RNAi) WBPaper00028984
- ckr-1 (G-protein coupled receptors family 1 profile domain-containing protein): (RNAi) WBPaper00028984
- cnd-1 (Neurogenic differentiation factor 1): (RNAi) WBPaper00028984
- cpn-1 (Calponin-homology (CH) domain-containing protein): (RNAi) WBPaper00028984
- cua-1 (P-type Cu(+) transporter): (RNAi) WBPaper00028984
- cup-2 (Derlin-1): (RNAi) WBPaper00028984
- D2007.2 (MSP domain-containing protein;Major sperm protein): (RNAi) WBPaper00028984
- delm-2 (DEgenerin Linked to Mechanosensation): (RNAi) WBPaper00028984
- dex-1 (Dendrite extension defective protein 1): (RNAi) WBPaper00028984
- dhs-9 (Dehydrogenase/reductase SDR family member 1): (RNAi) WBPaper00028984
- dpy-27 (Chromosome condensation protein dpy-27): (RNAi) WBPaper00028984
- dsbn-1 (Dysbindin protein homolog): (RNAi) WBPaper00028984
- eak-6 (Tyrosine-protein phosphatase non-receptor type eak-6): (RNAi) WBPaper00028984
- eif-3.H (Eukaryotic translation initiation factor 3 subunit H): (RNAi) WBPaper00028984
- epg-8 (MRG domain-containing protein): (RNAi) WBPaper00028984
- F26B1.8 (MS Related Protein): (RNAi) WBPaper00028984
- F26E4.5 (Tyrosine-protein kinase): (RNAi) WBPaper00028984
- F34H10.1 (putative ribosomal protein F34H10.1): (RNAi) WBPaper00028984
- F44E2.4 (LDL receptor domain-containing protein): (RNAi) WBPaper00028984
- F47B3.1 (Protein-tyrosine phosphatase): (RNAi) WBPaper00028984
- F47B3.6 (Protein-tyrosine phosphatase): (RNAi) WBPaper00028984
- F47G4.14 (uncharacterized protein): (RNAi) WBPaper00028984
- F54D8.6 (C2H2-type domain-containing protein): (RNAi) WBPaper00028984
- F54H12.2 (uncharacterized protein): (RNAi) WBPaper00028984
- fbxb-93 (F-box domain-containing protein): (RNAi) WBPaper00028984
- golg-4 (GRIP domain-containing protein): (RNAi) WBPaper00028984
- grl-22 (Ground-like domain-containing protein): (RNAi) WBPaper00028984
- ham-3 (SWI/SNF chromatin-remodeling accessory subunit 1): (RNAi) WBPaper00028984
- hmg-3 (FACT complex subunit ssrp1-B): (RNAi) WBPaper00028984
- hse-5 (D-glucuronyl C5-epimerase): (allele) WBPaper00006471; (RNAi) WBPaper00028984
- hst-2 (Heparan sulfate 2-O-sulfotransferase hst-2): (allele) WBPaper00006471
- hum-5 (Unconventional myosin-Id): (RNAi) WBPaper00028984
- K06A4.15 (ncRNA): (RNAi) WBPaper00028984
- klu-2 (C2H2-type domain-containing protein): (RNAi) WBPaper00028984
- lbp-5 (Fatty acid-binding protein homolog 5): (RNAi) WBPaper00028984
- lem-3 (Ankyrin repeat and LEM domain-containing protein 1 homolog): (RNAi) WBPaper00028984
- let-355 (RNA helicase): (RNAi) WBPaper00028984
- let-526 (ARID domain-containing protein): (RNAi) WBPaper00028984
- lin-39 (Homeobox protein lin-39): (RNAi) WBPaper00028984
- lin-59 (putative histone-lysine N-methyltransferase lin-59): (RNAi) WBPaper00028984
- lpd-3 (Bridge-like lipid transfer protein family member 1 C-terminal domain-containing protein): (RNAi) WBPaper00028984
- mdt-18 (Mediator of RNA polymerase II transcription subunit 18): (RNAi) WBPaper00028984
- mdt-21 (Mediator of RNA polymerase II transcription subunit 21): (RNAi) WBPaper00028984
- nas-5 (Zinc metalloproteinase nas-5): (RNAi) WBPaper00028984
- nmy-2 (Myosin-11): (RNAi) WBPaper00028984
- pde-6 (Phosphodiesterase;putative 3',5'-cyclic phosphodiesterase pde-6): (RNAi) WBPaper00028984
- pqn-20 (Prion-like-(Q/N-rich)-domain-bearing protein): (RNAi) WBPaper00028984
- pry-1 (Axin-like protein pry-1): (RNAi) WBPaper00028984
- pst-1 (Adenosine 3'-phospho 5'-phosphosulfate transporter 1): (allele) WBPaper00035477
- rnp-6 (Poly(U)-binding-splicing factor rnp-6): (RNAi) WBPaper00028984
- rpl-17 (Large ribosomal subunit protein uL22): (RNAi) WBPaper00028984
- rpom-1 (DNA-directed RNA polymerase): (RNAi) WBPaper00028984
- set-25 (Histone-lysine N-methyltransferase set-25): (RNAi) WBPaper00028984
- slc-25A42 (Mitochondrial coenzyme A transporter SLC25A42): (RNAi) WBPaper00028984
- smd-1 (S-adenosylmethionine decarboxylase beta chain): (RNAi) WBPaper00028984
- strd-1 (STE20-related kinase adapter protein strd-1): (RNAi) WBPaper00028984
- sur-2 (Mediator of RNA polymerase II transcription subunit 23): (RNAi) WBPaper00028984
- syx-16 (t-SNARE coiled-coil homology domain-containing protein): (RNAi) WBPaper00028984
- T04C9.2 (uncharacterized protein): (RNAi) WBPaper00028984
- T08B2.12 (MS Related Protein): (RNAi) WBPaper00028984
- T15D6.9 (Nucleotid_trans domain-containing protein): (RNAi) WBPaper00028984
- T24D1.3 (RING-type domain-containing protein): (RNAi) WBPaper00028984
- T28A8.3 (SPK domain-containing protein): (RNAi) WBPaper00028984
- tbx-9 (T-box transcription factor tbx-9): (RNAi) WBPaper00028984
- tkr-1 (putative G-protein coupled receptor tkr-1): (RNAi) WBPaper00028984
- trpp-8 (Trafficking protein particle complex subunit 8): (RNAi) WBPaper00028984
- unc-101 (AP-1 complex subunit mu-1-I;MHD domain-containing protein): (RNAi) WBPaper00028984
- unc-116 (Kinesin heavy chain): (RNAi) WBPaper00028984
- unc-13 (Phorbol ester/diacylglycerol-binding protein unc-13;Protein kinase C): (RNAi) WBPaper00028984
- unc-40 (Netrin receptor unc-40): (RNAi) WBPaper00028984
- unc-5 (Netrin receptor unc-5): (allele) WB:WBVar00142936
- unc-50 (Protein unc-50): (RNAi) WBPaper00028984
- unc-6 (Netrin unc-6): (allele) WBPaper00035146
- unc-70 (Spectrin beta chain): (RNAi) WBPaper00028984
- unc-71 (Disintegrin and metalloproteinase domain-containing protein unc-71): (RNAi) WBPaper00028984
- unc-73 (CRAL-TRIO domain-containing protein;DH domain-containing protein;Rho guanine nucleotide exchange factor 26;Triple functional domain protein): (RNAi) WBPaper00028984
- unc-95 (LIM domain-containing protein unc-95): (RNAi) WBPaper00028984
- W03A5.1 (Protein kinase domain-containing protein): (RNAi) WBPaper00028984
- W03D8.8 (BAAT/acyl-CoA thioester hydrolase protein): (RNAi) WBPaper00028984
- wwp-1 (E3 ubiquitin-protein ligase wwp-1): (RNAi) WBPaper00028984
- Y105E8B.9 (Beta-glucuronidase): (RNAi) WBPaper00028984
- Y106G6A.4 (BAR domain-containing protein): (RNAi) WBPaper00028984
- Y106G6H.8 (Transmembrane protein 256 homolog): (RNAi) WBPaper00028984
- Y34D9A.3 (MIF4G domain-containing protein;THO complex subunit 2;TPR_REGION domain-containing protein;uncharacterized protein): (RNAi) WBPaper00028984
- Y37H9A.1 (Copper transport protein 86): (RNAi) WBPaper00028984
- Y48G1C.8 (DUF7747 domain-containing protein): (RNAi) WBPaper00028984
- Y55D5A.1 (Mediator complex subunit 8): (RNAi) WBPaper00028984
- Y56A3A.2 (Membrane-bound transcription factor site-2 protease): (RNAi) WBPaper00028984
- ZC262.7 (Kinesin motor domain-containing protein): (RNAi) WBPaper00028984
- ZC581.9 (Protein kinase domain-containing protein): (RNAi) WBPaper00028984
- zfr-1 (DZF domain-containing protein): (RNAi) WBPaper00028984; (RNAi) WBPaper00046088
- ZK973.8 (BTB domain-containing protein): (RNAi) WBPaper00028984

Identifier: WBPhenotype:0000541
Parent terms: is a cord commissures variant
